GOBP_MAMMARY_DUCT_TERMINAL_END_BUD_GROWTH
Mus musculus, MSigDB 2026.2.Mm, GO biological process

mammary duct terminal end bud growth

Exact source: GO:0060763

Members (8):
Csf1, Robo1, Ahr, Ccl11, Mst1, Kdm5b, Slc12a2, Slit2
